# positive regulation of membrane repolarization during ventricular cardiac muscle cell action potential

Organism: Homo sapiens
Source: Gene Ontology annotations
Aspect: biological process
Evidence codes: IEA electronic annotation; IMP mutant phenotype; ISS sequence or structural similarity; TAS traceable author statement

Any process that activates or increases the frequency, rate or extent of membrane repolarization during ventricular cardiac muscle cell action potential.

Genes annotated directly (3):
- NOS1 (nitric oxide synthase 1): involved in, TAS PMID:18337493
- RNF207 (ring finger protein 207): acts upstream of, IMP PMID:25281747 | involved in, ISS; IEA
- NOS1AP (nitric oxide synthase 1 adaptor protein): acts upstream of, ISS PMID:18337493

Identifier: GO:1905026
Synonyms: up regulation of membrane repolarization during ventricular cardiac muscle cell action potential; up-regulation of membrane repolarization during ventricular cardiac muscle cell action potential; upregulation of membrane repolarization during ventricular cardiac muscle cell action potential
Parent terms: is a regulation of membrane repolarization during ventricular cardiac muscle cell action potential; is a positive regulation of membrane repolarization during cardiac muscle cell action potential
Regulates: positively regulates membrane repolarization during ventricular cardiac muscle cell action potential
